Set: Minimal Brain Dysfunction
Species: Homo sapiens
Database: Harmonizome dataset DisGeNET Gene-Disease Associations
Link: https://www.disgenet.org/browser/0/1/0/C1321905
Set type: disease
Association: gene-disease associations curated from genetic association studies
Measurement: genetic association by data aggregation from genome-wide association and other genetic association studies

Genes (22):
- ADGRL3 (adhesion G protein-coupled receptor L3)
- AS3MT (arsenite methyltransferase)
- CALY (calcyon neuron specific vesicular protein)
- CHRNA4 (cholinergic receptor nicotinic alpha 4 subunit)
- CHRNB2 (cholinergic receptor nicotinic beta 2 subunit)
- CIC (capicua transcriptional repressor)
- CNR1 (cannabinoid receptor 1)
- COMT (catechol-O-methyltransferase)
- DRD2 (dopamine receptor D2)
- DRD4 (dopamine receptor D4)
- DRD5 (dopamine receptor D5)
- FGD1 (FYVE, RhoGEF and PH domain containing 1)
- GIT1 (GIT ArfGAP 1)
- GRM1 (glutamate metabotropic receptor 1)
- GRM5 (glutamate metabotropic receptor 5)
- GRM7 (glutamate metabotropic receptor 7)
- GRM8 (glutamate metabotropic receptor 8)
- PTPRD (protein tyrosine phosphatase receptor type D)
- SLC6A3 (solute carrier family 6 member 3)
- STS (steroid sulfatase)
- TACR1 (tachykinin receptor 1)
- TPH2 (tryptophan hydroxylase 2)
